Organism: Homo sapiens
Source: miEAA, GO Annotations indirect mature

microRNAs (33):
- hsa-miR-329-3p
- hsa-miR-4789-5p
- hsa-miR-629-3p
- hsa-miR-676-3p
- hsa-miR-5011-5p
- hsa-miR-6867-3p
- hsa-miR-4329
- hsa-miR-4719
- hsa-miR-5680
- hsa-miR-5580-3p
- hsa-miR-4524a-3p
- hsa-miR-515-5p
- hsa-miR-2355-3p
- hsa-miR-4780
- hsa-miR-136-5p
- hsa-miR-4287
- hsa-miR-3941
- hsa-miR-8485
- hsa-miR-7113-3p
- hsa-miR-4685-3p
- hsa-miR-935
- hsa-miR-4469
- hsa-miR-623
- hsa-miR-16-5p
- hsa-miR-362-3p
- hsa-miR-30a-5p
- hsa-miR-603
- hsa-let-7c-5p
- hsa-miR-190a-3p
- hsa-miR-6780b-3p
- hsa-miR-519e-5p
- hsa-miR-335-5p
- hsa-miR-6504-3p

microRNA set: sodium:potassium:chloride symporter activity (GO:0008511)
